Relations of Homo sapiens LPXN in curated interaction databases, through Pathway Commons

LPXN interacts with AGR2 (BioGRID) [PMID 30575818]; AGXT (IntAct/BioGRID) [PMID 32296183]; AQP1 (IntAct/BioGRID) [PMID 32296183]; ARHGEF6 (IntAct/BioGRID) [PMID 28514442, 33961781]; ARHGEF7 (IntAct/BioGRID) [PMID 28514442, 33961781]; ATXN2 (IntAct/BioGRID) [PMID 28514442, 33961781]; BTK (BioGRID) [PMID 33961781]; CCDC6 (IntAct/BioGRID) [PMID 28514442, 33961781]; CDK5RAP2 (IntAct/BioGRID) [PMID 28514442, 33961781]; CEP68 (IntAct/BioGRID) [PMID 28514442, 33961781]; DCP1B (IntAct/BioGRID) [PMID 28514442, 33961781]; EDC3 (IntAct/BioGRID) [PMID 28514442, 33961781]; FBLN5 (HPRD) [PMID 16189514]; GIT1 (IntAct/BioGRID) [PMID 17467235, 28514442, 33961781]; GIT2 (IntAct/BioGRID) [PMID 28514442, 33961781]; HDAC6 (IntAct/BioGRID) [PMID 21900206]; HOXA1 (IntAct/BioGRID/HPRD) [PMID 16189514]; HOXC9 (IntAct/BioGRID) [PMID 25416956, 31515488, 32296183]; IKBKG (IntAct/BioGRID) [PMID 20098747]; IMP3 (IntAct/BioGRID/HPRD) [PMID 16189514]; ITGA4 (BIND/IntAct/HPRD) [PMID 10604475]; KIF1B (BioGRID) [PMID 33961781]; LIMD1 (IntAct/BioGRID) [PMID 28514442, 33961781]; LIMS1 (IntAct/BioGRID/HPRD) [PMID 16189514]; LMO1 (IntAct/BioGRID) [PMID 25416956, 32296183].
LPXN interacts with LMO3 (IntAct/BioGRID) [PMID 32296183]; LPP (IntAct/BioGRID) [PMID 28514442, 33961781]; MAP2K7 (IntAct/BioGRID) [PMID 21988832]; MAPK6 (IntAct/BioGRID) [PMID 21900206]; MIB1 (IntAct/BioGRID) [PMID 28514442, 33961781]; MIOS (IntAct/BioGRID) [PMID 28514442, 33961781]; NDN (IntAct/BioGRID) [PMID 24722188]; NR3C1 (BioGRID) [PMID 27803151]; NUP54 (IntAct/BioGRID) [PMID 28514442, 33961781]; OPTN (IntAct) [PMID 32814053]; PAK1 (IntAct/BioGRID) [PMID 28514442, 33961781]; PAK2 (IntAct/BioGRID) [PMID 28514442, 33961781]; PARVA (IntAct/BioGRID) [PMID 28514442, 33961781]; PCM1 (IntAct/BioGRID) [PMID 28514442, 33961781]; PCNT (IntAct/BioGRID) [PMID 28514442, 33961781]; PDLIM7 (IntAct/BioGRID) [PMID 28514442, 33961781]; PHF21A (IntAct/BioGRID) [PMID 16189514]; PLEKHH1 (IntAct/BioGRID) [PMID 28514442, 33961781]; PLEKHH2 (IntAct/BioGRID) [PMID 25416956, 28514442, 33961781]; PLEKHN1 (IntAct/BioGRID) [PMID 25416956, 32296183]; PLSCR4 (IntAct/BioGRID) [PMID 21516116]; POM121 (IntAct/BioGRID/HPRD) [PMID 16189514, 32296183]; POM121C (BioGRID/HPRD) [PMID 16189514, 32296183]; PRNP (BioGRID) [PMID 36543142]; PSTPIP2 (IntAct/BioGRID) [PMID 28514442, 33961781].
LPXN interacts with PTK2 (IntAct/BioGRID/HPRD) [PMID 18497331, 21900206, 28514442, 33961781]; PTK2B (IntAct/BioGRID/HPRD) [PMID 9565592, 31413325]; PTPN12 (IntAct/BioGRID/HPRD) [PMID 12674328, 28514442, 33961781]; QRICH1 (IntAct/BioGRID) [PMID 28514442, 33961781]; RBCK1 (BioGRID) [PMID 35831314]; RBMS1 (IntAct/BioGRID) [PMID 28514442, 33961781]; RET (BioGRID) [PMID 28514442, 33961781]; RNF214 (BioGRID) [PMID 32296183]; RUNX1T1 (IntAct/BioGRID) [PMID 21516116, 25416956, 32296183]; SFI1 (BioGRID) [PMID 25416956]; SPECC1L (IntAct/BioGRID) [PMID 28514442, 33961781]; TAF1 (BIND) [PMID 12808131]; TGFB1 (IntAct/BioGRID) [PMID 32296183]; TNS2 (IntAct/BioGRID) [PMID 32296183]; TRIP6 (IntAct/BioGRID) [PMID 28514442, 33961781]; TXLNB (IntAct/BioGRID) [PMID 25416956]; VCL (IntAct/BioGRID) [PMID 21516116, 32296183]; ZNF175 (IntAct/BioGRID) [PMID 21988832]; ZNF281 (IntAct/BioGRID) [PMID 28514442, 33961781]; ZNF426 (IntAct/BioGRID/HPRD) [PMID 16189514]; ZYX (BioGRID) [PMID 33961781].